Organism: Homo sapiens
Source: Harmonizome dataset HMDB Metabolites of Enzymes
Set type: metabolite
Association: protein-metabolite associations by manual literature curation
Measurement: association by literature curation

Genes (39):
CD1B, LBP, B3GNT5, GLTPD2, CPTP, PIGV, PIGB, CD1A, PIGA, PIGF, GM2A, PIGT, PIGU, PIGP, PIGW, B3GALT5, CD1E, GPAA1, PIGH, PIGY, PIGC, PIGG, PLEKHA8P1, PIGZ, NPC2,
PIGL, GLTP, PIGX, PIGS, CD1D, GBA2, PIGK, PIGQ, PIGN, GBGT1, PIGO, PLEKHA8, CD1C, PIGM

Gene list: Ganglioside GD1b (d18:0/24:1(15Z))
Link: http://www.hmdb.ca/metabolites/HMDB11818
